Disease: Muscular Dystrophy, Oculopharyngeal
Species: Homo sapiens
Database: DisGeNET, all sources
UMLS: C0270952
Class: Disease or Syndrome

Score 0.3 or more (3):
PABPN1, LRP12, NUTM2B-AS1

Score 0.1 to 0.3 (3):
GCG PABPC1P2 BCL2L2-PABPN1

Score below 0.1, mostly text-mined (27):
NRL, BCL2, CTNNB1, FKBP1A, MSTN, HNRNPA1, HNRNPA2B1, DNAJA1, IL6, LTBP3, MLF1, PAX7, PRKAA1, PRKAA2, PRKAB1, SOD1, TGM2, TNNT3, DNAJB6, OPTN, SIRT2, SYNM, SIRT1, TARDBP, GCA,
SACS, PABPC1
